# vacuole organization

Organism: Dictyostelium discoideum
Source: Gene Ontology annotations
Aspect: biological process
Evidence codes: IBA biological aspect of ancestor; IEA electronic annotation; IMP mutant phenotype; ISS sequence or structural similarity

A process that is carried out at the cellular level which results in the assembly, arrangement of constituent parts, or disassembly of a vacuole.

Genes annotated directly (6):
- chcA (clathrin heavy chain): acts upstream of or within, IMP PMID:1522112
- DDB_G0279823 (hypothetical protein): involved in, IMP PMID:28835546
- lvsA (BEACH domain-containing protein): involved in, IBA; IEA
- lvsB (BEACH domain-containing protein): involved in, IEA
- vps16 (hypothetical protein): involved in, IEA
- vps39 (citron-like domain-containing protein): acts upstream of or within, ISS

Genes annotated directly: involved in, IBA (4):
pip5k3, vps11, vps18, vps4

Further genes annotated to more specific terms (94):
- ap1b1 (adaptor-related protein complex 1, beta 1 subunit)
- apm3 (clathrin-adaptor medium chain AP-3)
- atg1 (ULK family protein kinase)
- atg10 (autophagy protein 10)
- atg12 (autophagy protein 12)
- atg17 (autophagy-related protein 17)
- atg18 (WD repeat domain phosphoinositide-interacting family protein)
- atg3 (autophagy protein 3)
- atg4-1 (autophagy protein 4)
- atg4-2 (autophagy protein 4)
- atg5 (autophagy protein 5)
- atg6A (autophagy protein 6)
- atg6B (autophagy protein Apg6 family protein)
- atg7 (E1-like enzyme family protein)
- atg8 (autophagy protein 8)
- atg9 (autophagy protein 9)
- cap (cyclase associated protein)
- clmA (ANTH domain-containing protein)
- cln5 (hypothetical protein)
- cnrF (EF-hand domain-containing protein)
- cpnA (copine A)
- cpnD (copine D)
- Dd5P4 (RhoGAP domain-containing protein)
- DDB_G0267590 (GRAM domain-containing protein)
- DDB_G0269162 (hypothetical protein)
- DDB_G0271538 (LISK family protein kinase)
- DDB_G0271546 (hypothetical protein)
- DDB_G0271880 (UPF0183 family protein)
- DDB_G0272600 (RING zinc finger-containing protein)
- DDB_G0272949 (hypothetical protein)
- DDB_G0272999 (polycystin-2-like protein)
- DDB_G0273951 (RING zinc finger-containing protein)
- DDB_G0275543 (hypothetical protein)
- DDB_G0275889 (hypothetical protein)
- DDB_G0276227 (ADP-ribosylation factor-related)
- DDB_G0277419 (hypothetical protein)
- DDB_G0278627 (hypothetical protein)
- DDB_G0279509 (hypothetical protein)
- DDB_G0279649 (Arf GTPase activating protein)
- DDB_G0279757 (hypothetical protein)
- DDB_G0280813 (FYVE-type zinc finger-containing protein)
- DDB_G0280955 (RabGAP/TBC domain-containing protein)
- DDB_G0282057 (hypothetical protein)
- DDB_G0283369 (regulator of chromosome condensation domain-containing protein)
- DDB_G0283753 (hypothetical protein)
- DDB_G0285767 (hypothetical protein)
- DDB_G0288287 (DUF1649 family protein)
- DDB_G0288569 (hypothetical protein)
- DDB_G0290491 (MAP1-LC3 domain-containing protein)
- DDB_G0290971 (hypothetical protein)
- DDB_G0291275 (hypothetical protein)
- DDB_G0292076 (hypothetical protein)
- DDB_G0293236 (hypothetical protein)
- DDB_G0293712 (longin domain-containing protein)
- DDB_G0294571 (Rab GTPase)
- drkC (DRK subfamily protein kinase)
- glcS (glycogen synthase)
- lmpA (lysosomal integral membrane glycoprotein)
- lvsD (BEACH domain-containing protein)
- mgp1 (Cdc15/Fes/CIP4 domain-containing protein)
- mgp2 (Cdc15/Fes/CIP4 domain-containing protein)
- mhcA (myosin II heavy chain)
- patA (P-type ATPase)
- pcp (hypothetical protein)
- phgA (RabGAP/TBC domain-containing protein)
- pikA (phosphatidylinositol-4,5-diphosphate 3-kinase)
- pikB (phosphatidylinositol-4,5-diphosphate 3-kinase)
- pikE (phosphatidylinositol 3-kinase)
- prpf4B (DYRK family protein kinase)
- rab11A (Rab GTPase)
- rab14 (Rab GTPase)
- rab7A (Rab GTPase)
- rab7B (Rab GTPase)
- rab8A (Rab GTPase)
- rabK1 (Rab GTPase)
- rabK2 (Rab GTPase domain-containing protein)
- rabK3 (Rab GTPase domain-containing protein)
- rabL (GTP binding protein RARE7L)
- rabM (Rab GTPase)
- rabN1 (Rab GTPase)
- rabN2 (Rab GTPase)
- sodC (superoxide dismutase)
- tipC (hypothetical protein)
- tipD (autophagy protein 16)
- tmem93 (DUF786 family protein)
- ugpB (UDP-glucose pyrophosphorylase 2)
- vmp1 (TMEM49 family protein)
- vps32 (SNF7 family protein)
- vps33 (Sec1-like family protein)
- vps41 (7-fold repeat in clathrin and VPS proteins repeat-containing protein)
- vwkA (Alpha kinase family protein)
- wdr45l (WD repeat domain phosphoinositide-interacting protein 3)
- xacA (RhoGAP domain-containing protein)
- ykt6 (longin domain-containing protein)

Identifier: GO:0007033
Synonyms: vacuole organisation
Parent terms: is a organelle organization
Child terms with annotated genes: contractile vacuole organization (23); lytic vacuole organization (34); vacuole fusion (10); autophagosome organization (36)
